Organism: Homo sapiens
Source: DisGeNET, all sources
Class: Neoplastic Process

Score below 0.1, mostly text-mined (17):
DDIT3 FUS CD6 CD34 CDKN1B MAD2L1 MAGEA3 MXI1 PIK3CA PIK3CB PIK3CD PIK3CG SSX2 TP53 CIB1 PRAME CTAG2

Disease: Round Cell Liposarcoma
UMLS: C0334471
